cerebellar ataxia, impaired intellectual development, and dysequilibrium syndrome 1
Homo sapiens, GenCC gene-disease validity submissions

Identifier: MONDO:0024542

Genes (1):
- VLDLR (very low density lipoprotein receptor): definitive (autosomal recessive, ClinGen) PMID:10380922 PMID:18326629; strong (autosomal recessive, Labcorp Genetics (formerly Invitae)) PMID:18043714 PMID:18326629; definitive (autosomal recessive, G2P) PMID:16080122 PMID:18043714; strong (autosomal recessive, PanelApp Australia) PMID:10380922 PMID:16080122
